Disease: developmental and epileptic encephalopathy 46
Species: Homo sapiens
Database: Alliance of Genome Resources disease annotations
Description: A developmental and epileptic encephalopathy characterized by onset in the first months or years of life of intractable seizures, global developmental delay, failure to thrive, hypotonia, hyperreflexia, and variably impaired intellectual development that has material basis in heterozygous mutation in the GRIN2D gene on chromosome 19q13.
Identifier: DOID:0080456
Synonyms: DEE46; early infantile epileptic encephalopathy 46; EIEE46; GRIN2D-RELATED CONDITION
Parent terms: is a early infantile epileptic encephalopathy; is a autosomal dominant disease; is a developmental and epileptic encephalopathy
Evidence codes: IAGP association of genotype and phenotype; IEA electronic annotation

Associated genes (1):
- GRIN2D (glutamate ionotropic receptor NMDA type subunit 2D): implicated via orthology, IEA based on Grin2d (Mmu) | implicated, IAGP
